Gene set: Norovirus Hu/Norwalk/10148/2009/VNM NTPase (gene: POL)
Species: Homo sapiens
Database: Enrichr library Virus-Host PPI P-HIPSTer 2020
Set type: human proteins that interact, or are predicted to interact, with a virus or viral protein
Resource: http://phipster.org/

Genes (13):
- BRCA1 (BRCA1 DNA repair associated)
- GRB2 (growth factor receptor bound protein 2)
- SRC (SRC proto-oncogene, non-receptor tyrosine kinase)
- STAT1 (signal transducer and activator of transcription 1)
- TAP2 (transporter 2, ATP binding cassette subfamily B member)
- TK1 (thymidine kinase 1)
- VCP (valosin containing protein)
- YWHAB (tyrosine 3-monooxygenase/tryptophan 5-monooxygenase activation protein beta)
- YWHAE (tyrosine 3-monooxygenase/tryptophan 5-monooxygenase activation protein epsilon)
- YWHAG (tyrosine 3-monooxygenase/tryptophan 5-monooxygenase activation protein gamma)
- YWHAH (tyrosine 3-monooxygenase/tryptophan 5-monooxygenase activation protein eta)
- YWHAQ (tyrosine 3-monooxygenase/tryptophan 5-monooxygenase activation protein theta)
- YWHAZ (tyrosine 3-monooxygenase/tryptophan 5-monooxygenase activation protein zeta)
